# MP:0008254 increased megakaryocyte cell number

Organism: Mus musculus
Source: Enrichr library MGI Mammalian Phenotype 2017
Set type: genes associated with a phenotype

Genes (36):
Dcc Abcg5 Bcl2l1 Bmal1 Chd2 Crebbp Dido1 Ep300 Esr2 Flt3 Gata1 Hprt1 Il2rg Il6st Inca1 Jak2 Kit Myb Myh9 Ncor2 Nfe2 Nqo1 Pros1 Rasa3 Rb1
Rbm38 Sh2b3 Sirpa Sos1 Spred2 Stim1 THUMPD3-AS1 URAHP Vasp Vhl Wdr1
